EPRS
Homo sapiens, miEAA, NPInter mature

microRNAs (13):
- hsa-miR-129-5p
- hsa-miR-140-3p
- hsa-miR-145-3p
- hsa-miR-188-3p
- hsa-miR-193b-3p
- hsa-miR-29a-5p
- hsa-miR-29b-2-5p
- hsa-miR-34a-3p
- hsa-miR-34c-5p
- hsa-miR-449a
- hsa-miR-449b-3p
- hsa-miR-5195-3p
- hsa-miR-6866-3p
